Organism: Xenopus laevis
Source: Alliance of Genome Resources disease annotations
Evidence codes: IEA electronic annotation

Associated genes (2):
- nek8.S (NIMA-related kinase 8 S homeolog): implicated via orthology, IEA based on NEK8 (Hsa)
- nphp3.L (nephronophthisis 3 (adolescent) L homeolog): implicated via orthology, IEA based on NPHP3 (Hsa)

Disease: renal-hepatic-pancreatic dysplasia
A physical disorder characterized by pancreatic fibrosis, renal dysplasia and hepatic dysgenesis; it is usual fatal soon after birth.
Identifier: DOID:0060259
Synonyms: Ivemark's syndrome; RHPD
Parent terms: is a physical disorder; is a pancreas disease; is a cystic kidney disease; is a liver disease
Child terms with annotated genes: Meckel syndrome 7 (1)
